# ZNF697 (zinc finger protein 697)

Organism: Homo sapiens
Source: ChEA3 tissue library, skin
Content: genes co-expressed with the factor in samples of this tissue

Co-expressed genes (299):
ITGB3, INPP5F, PFKFB4, AC012512.1, MELTF, SLC26A2, UCN2, DMRTA1, SH3TC2, HSD3BP3, SLC25A24P1, FOXR2, ITGA1, PPFIBP1, COL9A3, TUBB8P1, RP11-697E23.1, SORCS1, ALK, SLC25A24P2, CSPG4, URB1, CYCSP6, VENTXP3, ERBB3,
PCSK1, SAGE1, RP11-467M13.3, SOX5, SLC16A6P1, PRAME, SERPINE2, PDCD11, CTD-2134P3.2, HEATR1, SYTL5, OR51B2, DUXAP9, NBPF5P, PHACTR2P1, PES1P1, HMGXB3, EYA4, MTAP, SLC5A3, GRAMD1B, RP11-601H16.1, RPP40P1, CHD4, PMPCAP1,
OR7E101P, MYH13, FP325317.1, C10orf90, AC073091.2, AL121578.5, UHRF2, DUSP4, OR8G1, NAA11, SRSF1P1, MYH4, OR51B3P, RP11-236F9.2, RP11-381O7.3, RP11-42L13.3, PHB2, RP11-419C19.1, COL19A1, PRKDC, BNIP3P4, CEMIP2, SERPINA3, RP11-167P23.4, EXTL1,
OR10D3, RP11-460N11.2, RP11-299H22.3, NBPF4, RP13-146A14.1, ZNF355P, AC000374.1, OR51I1, SUCLA2P2, WI2-88277B6.1, AQP7P1, SPRED1, H1-9P, PCDHA8, ATXN3L, RAC1P9, FNDC3A, SLC23A2, CTD-2269E23.3, HSD3BP5, FAM186B, PCDHA7, DPY19L3, RP11-335E8.1, GS1-600G8.4,
PCDHA3, OR8G2P, KCNV2, MMP16, RP11-275A14.1, ARHGEF11, ZNF648, NTN3, H2AP, RP11-419C19.3, MYH1, EIF3FP1, RP11-574E24.3, GOLGA2P11, VGF, AQP7P2, DOCK4, WDR27, TMPRSS5, BIRC6, RNF144A, E2F6P3, BTBD3, OR51B5, OR51B8P,
RP11-1415C14.3, RP11-262H14.5, RBM15, TPTE, RP11-702C7.1, CTNNB1, TP53TG5, SLC6A15, RP11-726G1.1, ACTBL2, MOSMO, OR8D1, TRIM51, OR52D1, NPAS2, OGT, SMG1P5, TRAF1, SLC26A1, WWTR1, HSD3B2, RP11-42L13.2, AL589743.1, RPL32P14, SNX18P12,
CTD-2269E23.2, BMS1P22, BMS1P13, OR51M1, OR8X1P, OR8G3, RASSF8, TAS2R3, DHX15, HERC2, MED15P1, OR8B2, THADA, AC098826.5, AKAP8P1, CHST11, AC104389.31, RP11-218E15.1, RBM12, OR8B1P, OR8D2, RBM12B, POU2F1, NF1P6, RP11-498E11.2,
TNPO1, IGKV1OR-3, AK3P4, OR51Q1, OR51B6, OR8B10P, BICD1, MICAL3, SALL4P1, RYR2, SMG5, ZFYVE27, BAGE2, OR8C1P, ANKRD50, TMTC2, PHC2, MC1R, OR8B6P, MS4A13, HOXB4, AL121578.7, RP13-492C18.2, AC009310.1, OR8B4,
OR51A10P, BX004987.1, BACE2, AC009014.3, ATM, AP000705.6, FMN1, PCDHA2, CPN1, FAM27E3, SLFNL1, AC002075.3, ATR, PHB1P13, KRTAP21-1, AVPR2, HERC2P10, AC087499.5, OR6L2P, PRSS33, OR51I2, PCDHA6, RP11-536C10.10, BRD9, OR8B8,
ANKRD30A, RLBP1, CLTC, RHPN1, RARRES2P2, ITGA10, AL050303.11, RP11-454P7.1, SPRY4, RP11-488L18.4, UBR4, ZNF749, NFYAP1, GRIA2, SLC20A1, GJB1, PDPR, SLITRK5, ACP6, MCAM, AHCTF1, RP11-508N12.3, TP53TG3HP, DCAF8, TASOR2,
CREBZF, CDK2, SORT1, LRP8, POLR1B, AP1S2, OR8Q1P, MMP8, PCDHA11, AQP7, AFG3L2, AACSP1, OR51K1P, CH17-38B12.4, SLC6A10P, PLXNB3, MOCOS, POTEE, ZMYND8, OTUD7B, MED15P7, ABCC2, ETV5, ADAM22, MAGEA12,
PLP1, OR8G5, DYNC2H1, LRATD2, AL356585.1, AL356585.2, CHD6, MZF1, DCSTAMP, RP11-378I6.2, POTEG, SRGAP2, SMG1P2, RP11-288C17.1, SNX18P3, RP11-12A20.4, POLR2J2, UGGT1, CTD-2516K3.3, PARP8, FOXD3, FARP2, HOXB6, C20orf204
